GO term: heme A synthase activity
Species: Rattus norvegicus
Database: Gene Ontology annotations
Description: Catalysis of the reaction: Fe(II)-heme o + 2 acceptor + H2O = Fe(II)-heme a + 2 acceptor-H2. The conversion of heme o to heme a occcurs by two successive hydroxylations of the methyl group at C8 using water as the oxygen source. The first hydroxylation forms heme i, the second hydroxylation results in an unstable dihydroxymethyl group, which spontaneously dehydrates, resulting in the formyl group of heme A.
Identifier: GO:0120547
Parent terms: is a oxidoreductase activity, acting on CH or CH2 groups
Aspect: molecular function
Evidence codes: IBA biological aspect of ancestor; IEA electronic annotation

Genes annotated directly (1):
- Cox15 (cytochrome c oxidase assembly factor COX15): enables, IEA; IBA
